Narrowing of medullary canal
Homo sapiens, Human Phenotype Ontology gene annotations

A reduction in diameter and volume of the central cavity of bone where red or yellow bone marrow is located.

Identifier: HP:0032458
Synonyms: Medullary cavity obliteration; Narrowing of bone marrow canal; Narrowing of bone medullary canal; Narrowing of the marrow cavity
Parent terms: is a Abnormal skeletal morphology

Genes with this phenotype in their diseases (2):
- NF1 (neurofibromin 1): 17q11 microdeletion syndrome (ORPHA:97685, occasional)
- TGFB1 (transforming growth factor beta 1): Camurati-Engelmann disease (OMIM:131300)
